Organism: Canis lupus familiaris
Source: Gene Ontology annotations
Aspect: molecular function
Evidence codes: IBA biological aspect of ancestor; IEA electronic annotation

Genes annotated directly (1):
- PPCDC: enables, IBA; IEA

GO term: phosphopantothenoylcysteine decarboxylase activity
Catalysis of the reaction: N-[(R)-4-phosphonatopantothenoyl]-L-cysteinate + H+ = CO2 + pantetheine 4'-phosphate.
Identifier: GO:0004633
Parent terms: is a carboxy-lyase activity
